Organism: Mus musculus
Source: MSigDB 2026.2.Mm, GO biological process

Members (37):
Abca13, Actb, Actg1, Ap2m1, Arpc3, Bcl2l1, Btbd9, Calm1, Calm2, Calm3, Cxadr, Dgkq, Dnm1, Dnm1l, Kcnc3, Lrrk2, Mff, Mylk, Nlgn1, Ophn1, Park7, Picalm, Pip5k1c, Ppp3cb, Ppp3cc,
Prkn, Rac1, Rock1, Scamp5, Sh3gl1, Slc17a7, Snap91, Snx9, Syt11, Syt7, Tor1a, Vamp4

Gene list: GOBP_REGULATION_OF_SYNAPTIC_VESICLE_ENDOCYTOSIS
regulation of synaptic vesicle endocytosis
Exact source: GO:1900242
